# HSP90AB4P

Organism: Homo sapiens
Source: Enrichr library BioPlex 2017
Set type: proteins that physically interact with the named protein or belong to its complex
Resource: http://bioplex.hms.harvard.edu/

Genes (29):
AGO3, AKT3, CDK13, CDK15, CDK3, CDK4, CDK7, CDK9, CDKL1, CDKL4, CNDP1, FKBP4, FYN, LRRC28, MAP2K2, MAP3K6, MREG, MYLK4, PDIK1L, PRKACB, PRPS1, RNMT, SMYD3, STIP1, STK11,
STK35, TKTL1, UBE3D, YES1
